Organism: Drosophila melanogaster
Source: FlyEnrichr library GO Molecular Function 2018
Set type: genes annotated to a Gene Ontology molecular function

Genes (11):
- CG4716 (uncharacterized protein)
- CG5412 (uncharacterized protein)
- CG6661 (uncharacterized protein)
- CG7560 (uncharacterized protein)
- Dhfr (Dihydrofolate reductase)
- Dhpr (Dihydropteridine reductase)
- LKRSDH (Lysine ketoglutarate reductase/saccharopine dehydrogenase)
- Nmdmc (NAD-dependent methylenetetrahydrofolate dehydrogenase)
- P5CDh1 (delta-1-Pyrroline-5-carboxylate dehydrogenase 1)
- P5CDh2 (delta-1-Pyrroline-5-carboxylate dehydrogenase 2)
- pug (pugilist)

Gene set: oxidoreductase activity, acting on the CH-NH group of donors, NAD or NADP as acceptor (GO:0016646)
